Gene list: Calmodulin induced events
Species: Homo sapiens
Database: Harmonizome dataset Reactome Pathways 2014
Link: http://www.reactome.org/PathwayBrowser/#/R-HSA-111933
Set type: pathway

Genes (26):
ADCY1, ADCY2, ADCY3, ADCY4, ADCY5, ADCY6, ADCY7, ADCY8, ADCY9, CALM1, CAMK4, CREB1, GRK2, PDE1A, PDE1B, PDE1C, PRKACA, PRKACB, PRKACG, PRKAR1A, PRKAR1B, PRKAR2A, PRKAR2B, PRKCA, PRKCD,
PRKCG
